SETDB1 (SET domain bifurcated histone lysine methyltransferase 1)
Homo sapiens, ChEA3 tissue library, circulatory

Content: genes co-expressed with the factor in samples of this tissue

Co-expressed genes (300):
KDM3B, ZNF792, BCR, VIPAS39, LRIG3, CDCA7L, RAB3D, TSPAN6, PPP1R3B, MRPS27, HAUS4, NUMA1, PTPRB, RPUSD4, EPB41L5, GIMAP6, CHST15, CERK, MTMR4, BMX, CNTNAP3P2, KRABD2, PRKCH, PLD1, DHX8,
UNC13B, TAL1, NNAT, ZNF521, EDN1, UIMC1, ANO2, RGS3, CCNY, NRG3, ARHGEF28, KHNYN, ACVRL1, DGLUCY, CASP10, ACER2, PLCG2, MARCHF8, FAM124B, H4C11, PPP1R16B, FOCAD, CTPS2, FLNB, RHOB,
H3C11, MRAP2, MAP3K3, RP11-544M22.13, LRATD2, MMS19, C20orf204, SAMD13, RBM15B, ITPR2, TEAD2, F11R, DOCK1, NTAN1, TMCC1, HIP1R, FAT4, PPP4R1, H1-2, ZNF346, CLEC14A, IPO11, FGD5, EIF2D, SRRM3,
UVRAG, ECSCR, IMPG2, GDI2, CADPS2, H1-4, KLHL3, ZNF608, EIF4B, SACK1A, SNCAIP, COG4, DAPK1, HOXD3, MOV10L1, SCN8A, GFOD2, DIPK1B, PTCH2, SPTAN1, NOD1, ZNF496, H2AC7, CBX2, EPB41,
SHROOM4, FNBP1L, DOCK9, GIMAP8, CLDN3, KDM1A, KDM5B, NECAP2, IGBP1, KIF13B, LTA4H, LY75-CD302, MMRN2, RTL10, THSD7A, GLCE, ZNF74, TEK, NCOA4, H4C5, MED12, ZSCAN16, CSGALNACT1, NOA1, MMRN1,
HTR1B, EPHB4, GNPAT, MFNG, RNF144B, WRNIP1, PTTG1IP, TLE2, GTF3C3, GUCD1, NXN, ARG2, CSNK2A2, CTNND1, MECOM, USP22, DEAF1, BFAR, EXOC6, TIPE1, DEPP1, STAT5B, BMP6, PRXL2A, ING4,
RHOBTB1, SPNS2, HHEX, EXOC4, LSM11, ART4, H1-3, ARRB1, WDR11, GIMAP2, CHD8, SMARCC2, CLCN4, NONO, H2AC8, RBMX, ST6GAL1, DUSP6, HEATR5B, H2BC15, PARVB, H2AC21, TLE1, XPNPEP1, ADSL,
SINHCAF, FBXO38, QARS, GAB2, ADGRG6, ZXDA, GPR161, DOCK4, FLT4, PALMD, KLHL20, SPTLC2, POFUT4, TMEM82, EEF2K, CAVIN2, GIMAP1, TCN2, YPEL1, ATXN7L3B, MPST, JOSD1, CHD3, GBGT1, WSB1,
CASP6, RNF169, LRRC70, NYNRIN, SPECC1L, ZNF436, ABCG2, PECAM1, HERC1, H4C1, H2BC14, TNFRSF11A, FAM174B, GARRE1, BTD, CHP1, COX15, VPS11, SHE, ZFYVE26, MID2, MTMR12, TAMALIN, PLD2, NSD1,
FRMD4B, VPS51, SNCA, JRK, SH3TC1, ST6GALNAC3, USP31, SPOP, PPEF2, SF3B3, BMP4, PRMT2, ENTREP1, FBH1, ZFYVE1, H4C6, H2BC12, BEND7, H2AC12, DCAF8, YPEL2, RETREG3, FRAT2, MTUS1, C1orf115,
ZNF627, RGL2, BACE2, FBXO21, RPS3A, NBAS, CIMIP7, CTNNA1, C11orf71, CRKL, H4C16, SNRK, CYFIP1, CPT1A, AC092835.2, N4BP3, TXNDC5, DIXDC1, LINC03124, BLMH, GMPR2, MTA3, INPP5D, ERG, FBXW4P1,
PIR, KIF26A, ME3, MAGED2, SLC16A1, LIMS3, TIE1, MPDZ, H2AC16, PRCP, CGNL1, PROCR, ZBTB39, ARHGAP31, RP11-386M24.5, H3C12, EFEMP1, TFPI, BLOC1S5, RP11-511P7.4, HMG20A, CNTNAP3B, KLHDC3, MCTP1, ZBED1
